HOXB7 (Homo sapiens): relations recorded in MSigDB transcription factor motif sets

HOXB7 has its expression controlled by ALX1; AR; ARNT; ATP12A; BPTF; CDC5L; CEBPA; CUX1; DDIT3; EGR4; FOXJ1; FOXO4; GATA1; GFI1; HNF1A; HNF4A; HOXA4; HOXA9; IRF1; IRF8; LEF1; MAX; MAZ; MECOM; MEF2A.
HOXB7 has its expression controlled by MEIS1; MSX1; MYC; MYCN; MYOD1; NR3C1; PAX4; PAX8; PRRX2; SOX9; SP1; SREBF1; TCF3; TCF4; TRAF4; VDR; VSX1; XBP1; ZNF384.